# leishmaniasis

Organism: Homo sapiens
Source: Harmonizome dataset GeneRIF Biological Term Annotations
Set type: biological term
Association: gene-biological term associations from literature-supported statements describing functions of genes
Measurement: association by literature curation

Leishmaniasis is a disease caused by protozoan parasites that belong to the genus Leishmania and is transmitted by the bite of certain species of sand fly (subfamily Phlebotominae). (Experimental Factor Ontology, EFO_0005044)

Genes (42):
- CCL2 (C-C motif chemokine ligand 2)
- CCR7 (C-C motif chemokine receptor 7)
- CRP (C-reactive protein)
- CTLA4 (cytotoxic T-lymphocyte associated protein 4)
- CXCR1 (C-X-C motif chemokine receptor 1)
- CXCR2 (C-X-C motif chemokine receptor 2)
- DLL1 (delta like canonical Notch ligand 1)
- DPP4 (dipeptidyl peptidase 4)
- FAS (Fas cell surface death receptor)
- FASLG (Fas ligand)
- FCN2 (ficolin 2)
- FOXP3 (forkhead box P3)
- HLA-A (major histocompatibility complex, class I, A)
- HLA-B (major histocompatibility complex, class I, B)
- HLA-DQA1 (major histocompatibility complex, class II, DQ alpha 1)
- HLA-DRB1 (major histocompatibility complex, class II, DR beta 1)
- HSPA4 (heat shock protein family A (Hsp70) member 4)
- IDO1 (indoleamine 2,3-dioxygenase 1)
- IFNG (interferon gamma)
- IL10 (interleukin 10)
- IL15 (interleukin 15)
- IL17A (interleukin 17A)
- IL18 (interleukin 18)
- IL1B (interleukin 1 beta)
- IL21 (interleukin 21)
- IL27 (interleukin 27)
- IL2RA (interleukin 2 receptor subunit alpha)
- IL2RB (interleukin 2 receptor subunit beta)
- IL33 (interleukin 33)
- IL33R (interleukin 33 receptor)
- IL4 (interleukin 4)
- MBL2 (mannose binding lectin 2)
- NOS2 (nitric oxide synthase 2)
- SLC11A1 (solute carrier family 11 member 1)
- SLC6A4 (solute carrier family 6 member 4)
- SPTA1 (spectrin alpha, erythrocytic 1)
- SPTB (spectrin beta, erythrocytic)
- TGFB1 (transforming growth factor beta 1)
- TLR2 (toll like receptor 2)
- TLR4 (toll like receptor 4)
- TLR9 (toll like receptor 9)
- TNF (tumor necrosis factor)
